Gene list: rad54l
Organism: Homo sapiens
Source: Harmonizome dataset GeneRIF Biological Term Annotations
Set type: biological term
Association: gene-biological term associations from literature-supported statements describing functions of genes
Measurement: association by literature curation
RAD54-like (S. cerevisiae). The protein encoded by this gene belongs to the DEAD-like helicase superfamily, and shares similarity with Saccharomyces cerevisiae Rad54, a protein known to be involved in the homologous recombination and repair of DNA. This protein has been shown to play a role in homologous recombination related repair of DNA double-strand breaks. The binding of this protein to double-strand DNA induces a DNA topological change, which is thought to facilitate homologous DNA paring, and stimulate DNA recombination. Alternative splicing results in multiple transcript variants encoding the same protein.[provided by RefSeq, Dec 2008] (NCBI Entrez Gene Database, 8438)

Genes (3):
RAD51, RAD52, RAD54L
